Organism: Homo sapiens
Source: DGIdb

Targets (7):
- ATAD5 (ATPase family AAA domain containing 5): DTC
- AVPR1B (arginine vasopressin receptor 1B): DTC
- CBX1 (chromobox 1): DTC
- NPY1R (neuropeptide Y receptor Y1): DTC
- NPY2R (neuropeptide Y receptor Y2): DTC
- RXFP1 (relaxin family peptide receptor 1): DTC
- RXFP2 (relaxin family peptide receptor 2): DTC

Compound: N6-PHENYLADENOSINE
